PurR Accessory iModulon
Staphylococcus aureus USA300, iModulonDB, dataset staph_precise165

Function: AA/Nucleotide Metabolism
Category: regulatory
Method: independent component analysis of an RNA expression compendium
Expression variance explained: 0.19%

Member genes:
- purR (USA300HOU_RS02535): pur operon repressor [Transcription]
- yjgF (USA300HOU_RS02540): RidA family protein [Translation, ribosomal structure and biogenesis]
- spovG (USA300HOU_RS02545): stage V sporulation protein G [Cell wall/membrane/envelope biogenesis]
- fnB (USA300HOU_RS13555): fibronectin-binding protein A [Function unknown]
- neO (USA300HOU_RS14800): aminoglycoside O-phosphotransferase APH(3')-IIIa [Translation, ribosomal structure and biogenesis]
- yyaR (USA300HOU_RS14805): streptothricin N-acetyltransferase Sat4 [Function unknown]
